# Decreased Aerobic Running Capacity MP:0003061

Organism: Mus musculus
Source: Enrichr library MGI Mammalian Phenotype Level 4 2024
Set type: genes associated with a phenotype
Resource: http://www.informatics.jax.org/

Genes (13):
- Cox7a2l (cytochrome c oxidase subunit 7A2 like)
- Ppard (peroxisome proliferator activator receptor delta)
- Cacna1s (calcium channel, voltage-dependent, L type, alpha 1S subunit)
- Pygm (muscle glycogen phosphorylase)
- Eef1d (eukaryotic translation elongation factor 1 delta)
- Gyg1 (glycogenin 1)
- Cap2 (cyclase associated actin cytoskeleton regulatory protein 2)
- Slc6a8 (solute carrier family 6 (neurotransmitter transporter, creatine), member 8)
- Slc25a25 (solute carrier family 25 (mitochondrial carrier, phosphate carrier), member 25)
- Sgcd (sarcoglycan, delta (dystrophin-associated glycoprotein))
- Kcnj11 (potassium inwardly rectifying channel, subfamily J, member 11)
- Cacna1c (calcium channel, voltage-dependent, L type, alpha 1C subunit)
- Dmd (dystrophin, muscular dystrophy)
